# mRNA cis splicing, via spliceosome

Organism: Homo sapiens
Source: Harmonizome dataset GO Biological Process Annotations 2025
Set type: biological process
Association: gene-biological process associations from curated gene annotations
Measurement: association by literature curation

The joining together, after removal of an intervening sequence composed of one or more introns, of two segments of the same RNA molecule via spliceosomal catalysis to produce an mRNA composed only of exon sequences that all came from the same primary transcript. (Gene Ontology, GO_0045292)

Genes (20):
C9orf78 CACTIN CLNS1A CWC15 DCPS DDX23 NCBP2 PRPF39 PSIP1 RBM22 SART1 SDE2 SFSWAP SNRNP200 SNRPC SRSF1 SRSF12 SRSF3 SRSF7 WBP4

Link: http://amigo.geneontology.org/amigo/term/GO:0045292
